Organism: Drosophila melanogaster
Source: FlyBase phenotype annotations (phenotypic class, or the anatomical structure affected)

Genes whose perturbation gives this phenotype (1):
- numb (numb): numb<1> PMID:9428422

Phenotype: abdominal 1 ventral adult muscle precursor cell
Any abdominal ventral adult muscle precursor cell (FBbt:00003251) that is part of some abdominal segment 1 (FBbt:00000022).
Identifier: FBbt:00003252
Synonyms: ventral adult muscle precursor cluster abdominal 1
Parent terms: is a abdominal ventral adult muscle precursor cell; part of abdominal segment 1
